GO term: presynapse
Species: Macaca mulatta
Database: Gene Ontology annotations
Description: The part of a synapse that is part of the presynaptic cell.
Identifier: GO:0098793
Synonyms: presynaptic terminal
Parent terms: is a cellular anatomical structure; part of synapse
Child terms with annotated genes: synaptic vesicle (152); presynaptic membrane (123); terminal bouton (28); axon terminus (67); presynaptic active zone (61); presynaptic endosome (4); presynaptic endocytic zone (8); presynaptic cytosol (18); presynaptic cytoskeleton (4)
Aspect: cellular component
Evidence codes: IBA biological aspect of ancestor; IDA direct assay; IEA electronic annotation; ISS sequence or structural similarity

Genes annotated directly (14):
- CADPS2 (calcium dependent secretion activator 2): located in, IEA | is active in, IEA
- CALY (calcyon neuron specific vesicular protein): is active in, IDA (part of neocortex) PMID:16595675
- CNR1 (cannabinoid receptor 1): located in, IEA; ISS
- CPLX1 (complexin 1): located in, IEA | is active in, IEA
- DNAJC5 (DnaJ heat shock protein family (Hsp40) member C5): is active in, IBA; IEA
- HIP1 (huntingtin interacting protein 1): is active in, IBA | located in, IEA
- HTR2A (5-hydroxytryptamine receptor 2A): located in, IEA; ISS
- PPP1R9A (protein phosphatase 1 regulatory subunit 9A): is active in, IDA (part of neocortex) PMID:15217898
- PRSS12 (serine protease 12): is active in, IEA | located in, IEA
- RGS4 (regulator of G protein signaling 4): is active in, IDA (part of cerebral cortex) PMID:19153107
- SLC8A2 (solute carrier family 8 member A2): is active in, IBA | located in, IEA
- SPHK1 (sphingosine kinase 1): is active in, IEA | located in, IEA
- SYNJ1 (synaptojanin 1): is active in, IBA | located in, IEA
- SYNJ2 (synaptojanin 2): located in, IEA | is active in, IBA

Genes annotated directly: located in, IEA (78):
- CPLX2 (complexin 2)
- DNAJC6 (DnaJ heat shock protein family (Hsp40) member C6)
- GIT1 (GIT ArfGAP 1)
- SYT11 (synaptotagmin 11)
- SYT12 (synaptotagmin 12)
- GIT2 (GIT ArfGAP 2)
- SLC32A1 (solute carrier family 32 member 1)
- CHRNA1 (cholinergic receptor nicotinic alpha 1 subunit)
- SYP (synaptophysin)
- STXBP2 (syntaxin binding protein 2)
- LIN7A (lin-7 homolog A, crumbs cell polarity complex component)
- DNM2 (dynamin 2)
- GABBR1 (gamma-aminobutyric acid type B receptor subunit 1)
- ATP6V1H (ATPase H+ transporting V1 subunit H)
- CHRNA6 (cholinergic receptor nicotinic alpha 6 subunit)
- CHRNA5 (cholinergic receptor nicotinic alpha 5 subunit)
- PRKN (parkin RBR E3 ubiquitin protein ligase)
- SNAP47 (synaptosome associated protein 47)
- CHRNA4 (cholinergic receptor nicotinic alpha 4 subunit)
- AAK1 (AP2 associated kinase 1)
- LIN7B (lin-7 homolog B, crumbs cell polarity complex component)
- METTL5 (methyltransferase 5, N6-adenosine)
- PRRT2 (proline rich transmembrane protein 2)
- STX1B (syntaxin 1B)
- ARHGAP44 (Rho GTPase activating protein 44)
- A0A1D5QGH4
- MME (membrane metalloendopeptidase)
- DGKI (diacylglycerol kinase iota)
- NLGN3 (neuroligin 3)
- CHRNA3 (cholinergic receptor nicotinic alpha 3 subunit)
- CHRNA2 (cholinergic receptor nicotinic alpha 2 subunit)
- BLTP1 (bridge-like lipid transfer protein family member 1)
- SLC5A7 (solute carrier family 5 member 7)
- STXBP3 (syntaxin binding protein 3)
- FXR2 (FMR1 autosomal homolog 2)
- CYP46A1 (cytochrome P450 family 46 subfamily A member 1)
- RAB3A (RAB3A, member RAS oncogene family)
- DOC2B (double C2 domain beta)
- GRK2 (G protein-coupled receptor kinase 2)
- GRIN2B (glutamate ionotropic receptor NMDA type subunit 2B)
- DNM1 (dynamin 1)
- BSN (bassoon presynaptic cytomatrix protein)
- STXBP1 (syntaxin binding protein 1)
- PDZD11 (PDZ domain containing 11)
- SLC22A2 (solute carrier family 22 member 2)
- FXR1 (FMR1 autosomal homolog 1)
- CABP4 (calcium binding protein 4)
- AMDHD2 (amidohydrolase domain containing 2)
- UNC13C (unc-13 homolog C)
- LOC719678
- SNAP23 (synaptosome associated protein 23)
- DOC2G (double C2 domain gamma)
- RPH3AL (rabphilin 3A like (without C2 domains))
- ERC1 (ELKS/RAB6-interacting/CAST family member 1)
- MX2 (MX dynamin like GTPase 2)
- SLC6A4 (solute carrier family 6 member 4)
- MX1 (MX dynamin like GTPase 1)
- C1QL1 (complement C1q like 1)
- SLC4A8 (solute carrier family 4 member 8)
- KCNH1 (potassium voltage-gated channel subfamily H member 1)
- CADPS (calcium dependent secretion activator)
- SLC22A1 (solute carrier family 22 member 1)
- SMCR8 (SMCR8-C9orf72 complex subunit)
- OPHN1 (oligophrenin 1)
- TBC1D24 (TBC1 domain family member 24)
- ERC2 (ELKS/RAB6-interacting/CAST family member 2)
- DLG4 (discs large MAGUK scaffold protein 4)
- BTBD8 (BTB domain containing 8)
- SYT4 (synaptotagmin 4)
- SNAP29 (synaptosome associated protein 29)
- FCHO2 (FCH and mu domain containing endocytic adaptor 2)
- SV2A (synaptic vesicle glycoprotein 2A)
- SLC2A1 (solute carrier family 2 member 1)
- GRK3 (G protein-coupled receptor kinase 3)
- EPHX4 (epoxide hydrolase 4)
- CHRNB3 (cholinergic receptor nicotinic beta 3 subunit)
- PCLO (piccolo presynaptic cytomatrix protein)
- SYN1 (synapsin I)

Genes annotated directly: is active in, IEA (45):
PPFIA4 EPS15L1 S1PR2 BDNF AP1G1 AP1S1 S1PR1 GAD1 CNRIP1 TRPC5 VPS52 AP3B2 S1PR3 PRUNE2 BACE1 SEPTIN6 DGKQ DISC1 MGLL THY1 CDK5R2 CAP1 S1PR5 RGS7BP CRMP1
PTK2B DSTN NAPEPLD SEMA7A DVL1 NPY5R RGS7 PRAF2 FBXO45 CNTN6 NPTX2 STX3 RPL22 SPTBN2 KIF1B DNM3 LRFN2 KCNJ8 AP3D1 GNB5

Genes annotated directly: is active in, IBA (4):
- SH3GL1 (SH3 domain containing GRB2 like 1, endophilin A2)
- SH3GL3 (SH3 domain containing GRB2 like 3, endophilin A3)
- SH3GL2 (SH3 domain containing GRB2 like 2, endophilin A1)
- RNF216 (ring finger protein 216)

Further genes annotated to more specific terms (293):
RAC1 EFNB2 CNTN5 LRRK2 CACNA2D3 ATM LOC703257 USP14 GRM3 PRNP DRD2 CHRNB4 NECTIN1 TANC1 PPFIBP1 LPAR2 ACTG1 GRIK5 DOC2A GABRA2 ATP2B2 SENP7 RAD51 SYPL1 TPBG
A0A1D5QE29 RNF112 SNCB KCTD16 IGSF21 NTF3 GPER1 PPFIA1 BLOC1S6 SLC18A1 GRIPAP1 ANKS1B NCSTN VAMP2 ATP6V1C1 SNAPIN SNAP91 OTOF RPH3A COPS4 KCNC3 KCNC1 AP1B1 NMU SEMA4C
SYNPR CLN3 RIMS3 RIMS4 PPT1 CNTN1 ROGDI DRD5 C1QB NTNG1 CTNNB1 ATP6V1G2 KCNA1 AP2M1 RAB26 DTNBP1 KCNC4 GPR151 SYT13 STX19 SLC35D3 STX6 FLRT2 ADAM11 LOC107000847
KCNJ9 CLTC GRM7 PNISR ZNRF2 ATP2B1 NRXN1 SLC18A2 PDE2A3 MYO6 HTR1B ERBB2 STX1A TRAPPC4 CALB1 CLTB KCNJ3 SLC1A1 RGS9 KCNA2 RIMS2 STX11 LAMP5 SLC17A5 TRIM72
SLC17A6 NAPA PPFIA2 ATP6AP2 KCNA6 PCDH8 GRIK3 PHAF1 CHRM2 STX7 TMED9 DAO SLC1A6 SLC18A3 GLRA3 C1QC PPFIA3 CHRNB2 TSPOAP1 EFNB3 UBE3A SLC4A10 ATP6V1G3 CLTA NTNG2
RAB3D SYNGR3 ADCY8 ATP6V0A1 FZD3 SLC9A6 ZNRF1 GRIK1 KCTD12 GIPC1 TAFA4 NTS PPFIBP2 EFNB1 C9orf72 SYT2 CRHR2 CADM1 STX10 RAB5A COPS5 SEPTIN4 ANP32E LOC114677611 PACSIN1
SNCA GHRH ATP6V0C CPLX4 SYT9 SLC6A2 SYT7 CLCN3 PICALM NTRK2 IL31RA MT3 BORCS5 CHRNA7 LRFN3 SVOP SLC1A2 TRIM9 HOGA1 PRRT1 HTT ARL6IP5 VPS11 EGFLAM ROR1
MCTP2 KCTD8 EPHA4 CALM3 EPHB2 SYT1 GNAO1 ADGRL1 SCGN CTBP2 MICAL1 SYT5 RABAC1 GAD2 VAC14 NRXN2 CDH8 CDK16 SEPTIN5 SYT8 NTM SCN9A FMR1 SYNGR1 A0A5F7ZQN8
SCAMP1 ATP6V1G1 TMEM163 SLC9B2 TH CPLX3 ITSN1 STX2 SYN3 RIMBP2 TRIO KCNAB2 NEFL SLC6A3 DNM1L SYNGR4 RAB3GAP2 SLC35F1 SLC17A8 SLC8A3 VAMP4 PCDH17 KCNC2 LGI3 SCAMP5
DMXL2 NDEL1 CACNA1D SNCG SENP5 SYN2 TBC1D10B PI4K2A MCTP1 RAB3B PTPRS TPRG1L PIAS1 CACNA2D1 SLC17A7 HCN1 PARK7 SNAP25 GRIK4 SYNGR2 SYNDIG1 RIMS1 PICK1 SLC18B1 SLC6A17
GABRR1 PIK3C3 GRIK2 ANO1 TNN SLC35G2 CNTNAP4 SLC30A3 BCL2L1 STON2 IGSF3 SYAP1 GRIN2A ICA1 PNKD BIN1 UNC13A ITGA3 PRKCB NTF4 NOS1 TMEM230 MPP4 ERBB4 NAPB
SYPL2 RAB3C NRXN3 PRKCG UNC13B SV2B KIRREL3 CACNA1A SENP1 A0A5F7ZJN7 ADAM23 AMPH SV2C ATP6V1B2 ATP6V1F DLG2 PHF24 CADM3
